Organism: Homo sapiens
Source: ChEA3 tissue library, brain
Content: genes co-expressed with the factor in samples of this tissue

Co-expressed genes (300):
KLRD1, ZC3H11D, KYNU, KCNE4, CFAP69, TMEM212, TCAF2, GALR1, BSPH1, HTN1, PARP15, LINC02898, GADL1, RP11-307A17.2, SPATA6L, SLFN12L, ABCA9, TOGARAM2, ARHGAP15, CYSLTR1, TRAPPC3L, TPH2, RP11-153M7.3, POTEC, TIGD1,
ACOT11, PDE6A, CCDC122, IKZF3, RP11-536C10.3, CCDC125, NIBAN3, MYLK3, RP11-749H20.3, C4BPB, RDH16, FRK, XAF1, KIR3DX1, WDPCP, OLA1P3, AKR1B15, SHISA9, NOS1, FAM228B, KCNK6, CTCFL, REXO1L1P, HTN3, SLC30A2,
ACSM2A, RP11-455G16.1, CFLAR, TMEM182, MPV17L, ZNF471, PKD1L2, RASEF, ALPK1, GLB1L3, SULT1B1, TNFRSF9, AC008072.1, EPPIN, RP11-568K15.1, ATP10B, DAP3P1, ASB3, NXNL2, DELEC1, CSPG4P12, ACSM2B, ADH4, AL023806.1, ADAMTSL3,
INTU, CYP3A5, FAM241A, SPN, PCDHA4, RP11-10O17.1, UGT1A1, ABO, ASTN2, RP11-484L7.2, FBXO15, OPRM1, MIPOL1, FMO5, PUS7L, TPTEP1, HTRA4, RP1-76C18.1, FCRL5, SPTLC3, RPAP2, FSIP2, ODF2L, ADAM32, CLN5,
RAC1P7, POLR2J3, CA5B, ANKRD36C, LDHAL6CP, ADGRF1, GSTO2, SLC22A25, AMD1P4, AP002962.1, ZSCAN30, ANKLE1, C5AR2, ASB4, TBC1D32, HCAR1, TCF23, EFCAB3, HSD17B2, CCL28, CCDC30, GBP4, RP1-106C24.1, CTC-281F24.3, LRRC74B,
CTD-2554C21.2, SHISAL2A, ABCA6, ERVW-1, RGPD5, FCAR, TMEM236, WTIP, ABCC9, HELB, PATE4, C2orf81, REL, MYOM3, POU2AF1, CAPS2, IYD, MORC4, TMC2, SACK1F, GFI1B, NOPCHAP1, TMPRSS4, NANOG, SFT2D2,
OPRD1, ANKRD36, KCNA7, TECRL, NPAP1, WHAMMP3, EYS, TSLIG3C, ITK, TMEM45A, RPS6KA5, CYB5R5, KLF8, RP1-281E18.1, LRRC30, TRA2A, OPHN1, SLC14A2, PTPN7, SERPINA10, GGT6, C4orf36, WFDC1, FBXO27, F2RL3,
ELOCP20, DAAM1, TNRC6B, LCLAT1, STAG3L3, SIGLEC10, ZNF37A, RP11-286N22.8, C8orf34, UGT2A1, ADGRE2, CATSPERB, LST1, RP11-169L17.3, MR1, LRRC2, CRLF3, G6PC1, CA5A, RP11-526A4.1, ANKRD36B, NCKAP1L, RP5-1000K24.2, TRIM72, FCN1,
CASP10, RP11-386I23.1, ANKRD20A19P, EFCAB6, ZNF665, MCOLN2, KCNE1, GTF2IP7, ZNF793, CASP14, DYNAP, CFAP54, ZNF670-ZNF695, TBC1D8B, CNKSR3, RP11-339D20.1, RP11-74M13.4, ANKRD36BP2, MCTP2, AL365202.1, ZNF969P, UGGT2, TRIM73, NPIPA7, FBXO48,
METTL21EP, GLIPR1L2, FYB2, FER1L5, PTGIR, ZNF417, PTPN3, NEDD4, GCSAML, ZNF562, RNF125, PCDHGA8, IGFL4, C1orf56, KPNA5, PCDHA9, PABPC1P11, ZNF785, PPARGC1B, MEIOC, BLOC1S6, KIAA1328, ATP8B3, SKINT1L, NUGGC,
GK5, FAM227A, ACTR3C, CYP1A2, SYNE3, APOL4, BAZ2B, SLC24A4, SEC14L6, SLC35A3, ZC3H12D, TFPI, RP11-124L9.2, MDM4, RP11-9J18.1, SLC5A1, PPIP5K2, GPR137C, ZNF286A, RP11-874G11.1, SZT2, ZNF891, STK3, HPSE, PRRG4,
CFAP221, LECT2, MTPAP, TTC34, RP1-217P22.2, DGKA, GSG1, ZNF382, STMND1, MX2, POU5F2, AC009977.1, BMS1P2, MTO1, INTS6, PTBP2, SHPRH, SLC25A16, DPYSL2, ORC4, AGO3, TAC4, HLA-DQA1, LHFPL5, ZBTB8B

Transcription factor: ZNF774 (zinc finger protein 774)
